Organism: Mus musculus
Source: MSigDB 2026.2.Mm, Mammalian Phenotype Ontology

Members (16):
Asl, Gls2, Otc, Pdxp, Ptprt, Got1l1, Slc7a9, Slc38a4, Slc38a3, Dclk3, Dao, Clcn5, Slc6a19, Aldh5a1, Whamm, Dbt

Set: MP_ABNORMAL_GLUTAMINE_LEVEL
anomaly in the amount of glutamine, a non-essential alpha-amino acid synthesized from glutamate and ammonia that may become conditionally essential in hypercatabolic states; glutamine plays several important roles, including protein and glutathione synthesis, energy production, acid-base balance, maintenance of optimal antioxidant status, intestinal integrity, immune function, gluconeogenesis, nitrogen transport, and neurotransmitter, nucleotide and nucleic acid synthesis
Exact source: MP:0030705
